protein O-linked glycosylation via galactose
Macaca mulatta, Gene Ontology annotations

A glycoprotein biosynthetic process starting with the covalent linkage of galactose via a beta-glycosidic bond to the oxygen atom of the hydroxyl group of a hydroxyproline, a hydroxylysine, a serine or a threonine in a protein, which can be further elongated with the sequential addition of sugar units resulting in the formation of a protein O-linked glycan. Hydroxylysine modification occurs in the endoplasmic reticulum and is predominantly found in collagen. Hydroxyproline modification occurs in the Golgi and is found only in plant proteins.

Identifier: GO:0180062
Parent terms: is a protein O-linked glycosylation
Aspect: biological process
Evidence codes: IEA electronic annotation

Genes annotated directly (2):
- COLGALT1 (collagen beta(1-O)galactosyltransferase 1): involved in, IEA
- PLOD3 (procollagen-lysine,2-oxoglutarate 5-dioxygenase 3): involved in, IEA
